# tRNA threonylcarbamoyladenosine modification

Organism: Homo sapiens
Source: Gene Ontology annotations
Aspect: biological process
Evidence codes: IBA biological aspect of ancestor; IDA direct assay; IEA electronic annotation; IMP mutant phenotype

The attachment of a carbonyl group and a threonine to the amino group of the adenine residue immediately 3' of the anticodon, in tRNAs that decode ANN codons (where N is any base).

Genes annotated directly (5):
- GON7 (GON7 subunit of KEOPS complex): involved in, IDA PMID:31481669
- OSGEP (O-sialoglycoprotein endopeptidase): involved in, IDA PMID:28805828; IMP PMID:31481669; IEA
- OSGEPL1 (O-sialoglycoprotein endopeptidase like 1): involved in, IDA PMID:29760464; IDA PMID:32047918; IEA
- TPRKB (TP53RK binding protein): involved in, IDA PMID:28805828; IBA
- YRDC (yrdC N6-threonylcarbamoyltransferase domain containing): involved in, IDA PMID:29760464; IDA PMID:31481669; IDA PMID:34545459; IBA

Identifier: GO:0002949
Synonyms: t6A biosynthesis; t6A biosynthetic process; t6A tRNA modification; threonylcarbamoyladenosine anabolism; threonylcarbamoyladenosine biosynthesis; threonylcarbamoyladenosine biosynthetic process
Parent terms: is a tRNA modification
